Relations of Homo sapiens EPHX3 in curated interaction databases, through Pathway Commons

EPHX3 interacts with CCR1 (BioGRID) [PMID 33961781].